# macrophage differentiation

Organism: Xenopus tropicalis
Source: Gene Ontology annotations
Aspect: biological process
Evidence codes: IBA biological aspect of ancestor

The process in which a relatively unspecialized monocyte acquires the specialized features of a macrophage.

Genes annotated directly (1):
- csf3 (colony stimulating factor 3): involved in, IBA

Identifier: GO:0030225
Synonyms: macrophage cell differentiation
Parent terms: is a myeloid leukocyte differentiation; is a mononuclear cell differentiation
